TMPRSS11F (Homo sapiens): relations recorded in MSigDB transcription factor motif sets

TMPRSS11F has its expression controlled by FOXO4; JUN; MEF2A; TAL1; TCF3; TCF4.